# adenylosuccinate synthase activity

Organism: Schizosaccharomyces pombe
Source: Gene Ontology annotations
Aspect: molecular function
Evidence codes: IBA biological aspect of ancestor; IDA direct assay; IEA electronic annotation

Catalysis of the reaction: L-aspartate + GTP + IMP = N(6)-(1,2-dicarboxyethyl)-AMP + GDP + 3 H+ + phosphate.

Genes annotated directly (1):
- ade2 (adenylosuccinate synthetase Ade2): enables, IDA PMID:4708672; IDA PMID:8346915; IEA; IBA

Identifier: GO:0004019
Parent terms: is a ligase activity, forming carbon-nitrogen bonds
